Organism: Drosophila melanogaster
Source: Gene Ontology annotations
Aspect: biological process
Evidence codes: IMP mutant phenotype

Genes annotated directly (1):
- tud (tudor): involved in, IMP PMID:11520666

GO term: mitochondrial RNA localization
Any process in which mitochondrial RNA is transported to, or maintained in, a specific location.
Identifier: GO:0019093
Synonyms: establishment and maintenance of mitochondrial RNA localization; mitochondrial RNA localisation; mtRNA localization
Parent terms: is a RNA localization
